Relations of Homo sapiens RBX1 in curated interaction databases, through Pathway Commons (part 1 of 2)

RBX1 interacts with ABTB2 (BioGRID/HPRD) [PMID 18429817]; ACACA (BioGRID) [PMID 30349055]; ACACB (BioGRID) [PMID 30349055]; ACLY (BioGRID) [PMID 35831314]; ACTB (BioGRID) [PMID 30349055]; ACTBL2 (BioGRID) [PMID 30349055]; ACTC1 (BioGRID) [PMID 30349055]; ACTG1 (BioGRID) [PMID 12481031]; ADAR (BioGRID) [PMID 30349055]; ADARB1 (BioGRID) [PMID 30349055]; AHCY (BioGRID) [PMID 35831314]; AHR (BioGRID/HPRD) [PMID 17392787]; AIFM1 (BioGRID) [PMID 30349055]; AIMP1 (BioGRID) [PMID 35831314]; AIRE (BioGRID) [PMID 27365398]; ALYREF (BioGRID) [PMID 30349055]; AMBRA1 (BioGRID) [PMID 30166453]; ANO7 (BioGRID) [PMID 30349055]; APP (BioGRID) [PMID 21832049]; ARB2A (BioGRID) [PMID 33961781]; ARID1B (BioGRID) [PMID 20086098]; ARIH1 (BioGRID) [PMID 27565346, 31868589, 33961781, 35831314]; ARIH2 (BioGRID) [PMID 35831314]; ARMC6 (BioGRID) [PMID 30349055]; ARNT (HPRD) [PMID 17392787].
RBX1 interacts with ASB3 (BioGRID) [PMID 33961781]; ASB6 (BioGRID) [PMID 33961781]; ASB7 (BioGRID) [PMID 33961781]; ATF1 (BioGRID) [PMID 30349055]; ATF2 (BioGRID) [PMID 35802537]; ATP1A1 (BioGRID) [PMID 30349055]; ATP2A2 (BioGRID) [PMID 30349055]; BAG2 (BioGRID) [PMID 30349055]; BANF1 (BioGRID) [PMID 30349055]; BCAS3 (BioGRID) [PMID 34240781]; BCAS4 (BioGRID) [PMID 34240781]; BCL6 (DIP) [PMID 22113614]; BCLAF1 (BioGRID) [PMID 30349055]; BECN1 (IntAct) [PMID 23974797]; BTAF1 (BioGRID) [PMID 30349055]; BTBD1 (BioGRID) [PMID 33504946]; BTBD9 (BioGRID) [PMID 33504946, 33961781]; BTD (BioGRID) [PMID 35831314]; BTRC (IntAct/BioGRID/HPRD) [PMID 10713156, 11359933, 12684064, 18805092, 20638939, 25900982 and 4 more]; CALU (BioGRID) [PMID 30349055]; CAND1 (BIND/IntAct/BioGRID) [PMID 12504025, 12504026, 12609982, 15537541, 18826954, 29499133 and 2 more]; CAND2 (BioGRID) [PMID 29499133, 30349055]; CAP1 (BioGRID) [PMID 35831314]; CAPZB (BioGRID) [PMID 35271311]; CASP1 (BioGRID) [PMID 28247911].
RBX1 interacts with CASP3 (BioGRID) [PMID 17217622]; CBFB (BioGRID) [PMID 31253590]; CBX1 (IntAct/BioGRID) [PMID 26496610]; CBX3 (BioGRID) [PMID 30349055]; CBX5 (BioGRID) [PMID 24292684, 30349055]; CCDC8 (BioGRID) [PMID 33961781]; CCNA2 (IntAct) [PMID 16209941]; CCND1 (BioGRID) [PMID 11311237]; CCND2 (BioGRID) [PMID 11311237]; CCND3 (BioGRID) [PMID 11311237]; CCNF (BioGRID) [PMID 21640084, 31577344, 33729478, 35231559, 36114006]; CCNK (BioGRID) [PMID 32804079]; CCT2 (BioGRID) [PMID 30349055]; CCT8 (BioGRID) [PMID 35831314]; CDC34 (IntAct/DIP/BioGRID/HPRD) [PMID 10713156, 10748083, 11463388, 11675391, 11927591, 12435635 and 76 more]; CDK2 (IntAct/BioGRID) [PMID 16209941, 35831314]; CDKN1B (IntAct/BioGRID) [PMID 16209941, 18805092, 35831314]; CDKN2A (BioGRID) [PMID 33504946]; CENPW (BioGRID) [PMID 29863914]; CFLAR (BioGRID) [PMID 32313199]; CFTR (IntAct) [PMID 36012204]; CGAS (BioGRID) [PMID 30349055]; CGGBP1 (BioGRID) [PMID 33961781]; CHTOP (BioGRID) [PMID 30349055]; CKB (BioGRID) [PMID 30349055].
RBX1 interacts with CKS1B (IntAct) [PMID 16209941, 18805092]; CMC2 (BioGRID) [PMID 30349055]; CNOT1 (BioGRID) [PMID 35831314]; COLGALT1 (BioGRID) [PMID 35831314]; COMMD1 (BioGRID) [PMID 35831314]; COP1 (BioGRID) [PMID 14739464, 19295130, 32041890]; COPS2 (IntAct/DIP/BioGRID) [PMID 27029275, 30349055, 35831314]; COPS3 (IntAct/DIP/BioGRID) [PMID 19295130, 27029275, 30349055, 35831314]; COPS4 (IntAct/DIP/BioGRID) [PMID 19295130, 27029275, 30349055, 31444342, 35831314]; COPS5 (IntAct/DIP/BioGRID) [PMID 18850735, 19295130, 27029275, 30349055, 35831314]; COPS6 (IntAct/DIP/BioGRID/HPRD) [PMID 11337588, 19295130, 27029275, 35831314]; COPS7A (IntAct/DIP/BioGRID) [PMID 19295130, 26496610, 27029275, 35831314]; COPS7B (BioGRID) [PMID 30349055]; COPS8 (IntAct/DIP/BioGRID) [PMID 27029275, 30349055, 35831314]; COPS9 (BioGRID) [PMID 30349055]; CORO7 (IntAct/BioGRID) [PMID 21130766]; CRBN (IntAct/DIP/BioGRID) [PMID 20223979, 23983124, 24292625, 26990986, 27029275, 30042095 and 3 more]; CREB3L3 (BioGRID) [PMID 27029215]; CRELD1 (BioGRID) [PMID 30349055]; CSE1L (BioGRID) [PMID 35831314]; CSNK1E (IntAct/BioGRID) [PMID 21900206]; CSRNP3 (BioGRID) [PMID 30349055]; CTNNB1 (IntAct) [PMID 18805092]; CUL1 (BIND/IntAct/DIP/BioGRID/HPRD) [PMID 10230406, 10230407, 10648623, 10713156, 10748083, 11027288 and 75 more]; CUL2 (IntAct/BioGRID/HPRD) [PMID 10230407, 10579999, 11384984, 11861641, 12149480, 12481031 and 22 more].
RBX1 interacts with CUL3 (IntAct/DIP/BioGRID/HPRD) [PMID 11311237, 11384984, 11861641, 12481031, 12684064, 15448697 and 23 more]; CUL4A (BIND/IntAct/DIP/BioGRID/HPRD) [PMID 10230407, 11861641, 12481031, 14739464, 15448697, 16473935 and 28 more]; CUL4B (IntAct/BioGRID/HPRD) [PMID 12481031, 12609982, 17392787, 19250909, 22038470, 23238014 and 15 more]; CUL5 (BIND/IntAct/BioGRID/HPRD) [PMID 10230407, 11384984, 11861641, 14564014, 14960280, 15574593 and 9 more]; CUL7 (BIND/BioGRID/HPRD) [PMID 10531037, 12481031, 16142236, 16547496, 23045529, 25752541 and 4 more]; CUL9 (BioGRID) [PMID 17332328, 21487039, 31343991, 33504946, 33961781]; CXCL1 (BioGRID) [PMID 30349055]; DAB2IP (BioGRID) [PMID 24912918]; DCAF1 (BioGRID) [PMID 20870715, 33355139, 33504946]; DCAF11 (BioGRID) [PMID 28446751, 30349055]; DCAF13 (BioGRID) [PMID 29499938]; DCAF8 (BioGRID) [PMID 33288900]; DCUN1D1 (IntAct/BioGRID) [PMID 18826954, 19617556, 24192928, 24949976, 25349211, 25411243 and 3 more]; DCUN1D2 (BioGRID) [PMID 26906416]; DCUN1D3 (BioGRID) [PMID 19617556, 25349211, 26906416]; DCUN1D4 (BioGRID) [PMID 26906416]; DCUN1D5 (BioGRID) [PMID 24192928, 26906416]; DDA1 (BioGRID) [PMID 19295130]; DDB1 (IntAct/DIP/BioGRID) [PMID 15448697, 16473935, 16678110, 16751180, 17360488, 20870715 and 7 more]; DDB2 (IntAct/DIP/BioGRID) [PMID 12732143, 16260596, 16473935, 16751180, 20368362, 25628365 and 5 more]; DDX39A (BioGRID) [PMID 30349055]; DDX3X (BioGRID) [PMID 30349055]; DDX5 (BioGRID) [PMID 30349055]; DEDD (BioGRID) [PMID 33961781]; DENR (BioGRID) [PMID 30349055].
RBX1 interacts with DET1 (BioGRID/HPRD) [PMID 14739464]; DHX15 (BioGRID) [PMID 35831314]; DHX9 (BioGRID) [PMID 30349055]; DIO2 (BioGRID) [PMID 15965468]; DNAJA1 (BioGRID) [PMID 30349055]; DNAJA2 (BioGRID) [PMID 30349055]; DNMT3A (BioGRID) [PMID 24292684]; DOCK7 (BioGRID) [PMID 33961781]; DPYSL2 (BioGRID) [PMID 35831314]; DSP (BioGRID) [PMID 35831314]; DTL (BioGRID) [PMID 21628527, 29424068]; EED (IntAct) [PMID 23238014]; EEF1A1 (BioGRID) [PMID 25423367, 30349055, 35831314]; EEF2 (BioGRID) [PMID 30349055]; EIF4A1 (BioGRID) [PMID 30349055]; EIF4E (BioGRID) [PMID 35831314]; EIF6 (BioGRID) [PMID 30349055]; ELAVL1 (BioGRID) [PMID 19322201, 30349055]; ELOA (HPRD) [PMID 11384984]; ELOB (IntAct/BioGRID/HPRD) [PMID 11384984, 12048197, 12149480, 14960280, 16503656, 31253590 and 3 more]; ELOC (IntAct/BioGRID/HPRD) [PMID 11384984, 12149480, 14960280, 16503656, 33504946, 35551201 and 1 more]; ENC1 (BioGRID) [PMID 15983046]; ENO1 (BioGRID) [PMID 30349055]; EPS8 (DIP) [PMID 23314863]; ERBIN (BioGRID) [PMID 27910872].
RBX1 interacts with ERCC8 (BioGRID) [PMID 12732143, 16751180, 29531219]; ESR1 (BioGRID) [PMID 23770852]; EZH2 (IntAct/BioGRID) [PMID 23238014, 26496610]; FANCD2 (BioGRID) [PMID 31180492]; FASTKD2 (BioGRID) [PMID 35831314]; FBH1 (BioGRID/HPRD) [PMID 11956208, 15118074, 33504946, 33961781]; FBL (BioGRID) [PMID 30349055]; FBXL12 (IntAct/BioGRID) [PMID 18660753]; FBXL14 (BioGRID) [PMID 33504946]; FBXL15 (IntAct/BioGRID) [PMID 21572392, 33961781]; FBXL17 (BioGRID) [PMID 31560077, 33504946]; FBXL18 (BioGRID) [PMID 33504946, 33961781]; FBXL19 (IntAct) [PMID 22660580]; FBXL5 (IntAct/BioGRID) [PMID 19762597, 24157836]; FBXO11 (IntAct/DIP/BioGRID/HPRD) [PMID 17098746, 22113614, 33504946, 33961781]; FBXO17 (BioGRID) [PMID 18203720, 33504946, 33961781]; FBXO2 (BioGRID/HPRD) [PMID 12140560, 18203720, 34515398]; FBXO21 (IntAct/BioGRID) [PMID 26085330, 33504946, 33961781]; FBXO22 (BioGRID) [PMID 12481031, 33504946]; FBXO25 (BioGRID) [PMID 16714087]; FBXO27 (BioGRID) [PMID 18203720, 21640084]; FBXO3 (BioGRID) [PMID 12481031, 18809579, 32891887, 33504946]; FBXO30 (BioGRID) [PMID 33961781]; FBXO31 (BioGRID) [PMID 16357137, 27568981, 33504946, 33961781]; FBXO32 (BioGRID/HPRD) [PMID 11717410, 26753747].
RBX1 interacts with FBXO33 (IntAct/HPRD) [PMID 16797541]; FBXO38 (BioGRID) [PMID 33504946, 33961781]; FBXO4 (BioGRID) [PMID 33961781]; FBXO42 (BioGRID) [PMID 19509332, 33504946, 33961781, 36129980]; FBXO44 (BioGRID) [PMID 18203720, 21640084]; FBXO45 (BioGRID) [PMID 35802537]; FBXO6 (BioGRID) [PMID 18203720, 21640084, 33504946]; FBXO7 (BIND/BioGRID) [PMID 16096642, 27497298, 27503909, 33504946, 33961781, 34060591]; FBXO9 (BioGRID) [PMID 33961781]; FBXW11 (BioGRID) [PMID 10230406, 29435596, 33504946, 35831314]; FBXW2 (BioGRID) [PMID 19398581, 28090088, 33961781]; FBXW5 (IntAct/DIP/BioGRID) [PMID 23314863, 33504946]; FBXW7 (BioGRID) [PMID 11565034, 21205095, 22388891, 28522751, 31285543, 32086376 and 2 more]; FBXW8 (BioGRID/HPRD) [PMID 12481031, 17205132, 18498745, 31343991, 33504946, 33961781]; FBXW9 (BioGRID) [PMID 33504946]; FEM1B (IntAct/BioGRID) [PMID 15601820, 33504946, 33961781]; FLNB (BioGRID) [PMID 35831314]; FRZB (IntAct/BioGRID) [PMID 21900206]; FTSJ3 (BioGRID) [PMID 30349055]; FUS (BioGRID) [PMID 30349055]; FXR1 (BioGRID) [PMID 29142209, 30349055]; GAN (BioGRID) [PMID 15983046, 35831314]; GANAB (BioGRID) [PMID 30349055]; GARS1 (BioGRID) [PMID 35831314]; GATA2 (BioGRID) [PMID 25670854].
RBX1 interacts with GFPT1 (BioGRID) [PMID 22863883]; GHR (BioGRID) [PMID 25505247]; GLMN (IntAct/BioGRID) [PMID 22405651, 22748924, 30349055, 32296183, 33961781, 35831314]; GLT8D2 (BioGRID) [PMID 30349055]; GMDS (BioGRID) [PMID 30349055]; GPS1 (IntAct/DIP/BioGRID/HPRD) [PMID 11337588, 27029275, 30349055, 35831314]; GRK5 (BioGRID) [PMID 22952844]; GSTM3 (BioGRID) [PMID 35831314]; H1-0 (BioGRID) [PMID 30349055]; H1-1 (BioGRID) [PMID 24360965]; H1-10 (BioGRID) [PMID 30349055]; H1-2 (BioGRID) [PMID 24360965, 30349055]; H1-3 (BioGRID) [PMID 30349055]; H1-6 (BioGRID) [PMID 30349055]; H2AC18 (BioGRID) [PMID 30349055]; H2AC19 (BioGRID) [PMID 30349055]; H2AC21 (BioGRID) [PMID 30349055]; H2AC6 (BioGRID) [PMID 30349055]; H2AX (BioGRID) [PMID 30349055]; H2AZ2 (BioGRID) [PMID 30349055]; H2BC26 (BioGRID) [PMID 30349055]; H2BC5 (BioGRID) [PMID 30349055]; H4C1 (BioGRID) [PMID 22863883, 30349055, 30804502]; H4C11 (BioGRID) [PMID 22863883, 30349055, 30804502]; H4C12 (BioGRID) [PMID 22863883, 30349055, 30804502].
RBX1 interacts with H4C13 (BioGRID) [PMID 22863883, 30349055, 30804502]; H4C14 (BioGRID) [PMID 22863883, 30349055, 30804502]; H4C15 (BioGRID) [PMID 22863883, 30349055, 30804502]; H4C16 (BioGRID) [PMID 22863883, 30349055, 30804502]; H4C2 (BioGRID) [PMID 22863883, 30349055, 30804502]; H4C3 (BioGRID) [PMID 22863883, 30349055, 30804502]; H4C4 (BioGRID) [PMID 22863883, 30349055, 30804502]; H4C5 (BioGRID) [PMID 22863883, 30349055, 30804502]; H4C6 (BioGRID) [PMID 22863883, 30349055, 30804502]; H4C8 (BioGRID) [PMID 22863883, 30349055, 30804502]; H4C9 (BioGRID) [PMID 22863883, 30349055, 30804502]; HAX1 (BioGRID) [PMID 21988832, 30349055]; HDAC1 (BioGRID) [PMID 34026424]; HDAC2 (BioGRID) [PMID 34026424]; HDAC3 (BioGRID) [PMID 34026424]; HELLS (BioGRID) [PMID 33288900]; HIF1A (BioGRID) [PMID 23401859]; HINT1 (BioGRID) [PMID 19112177]; HMGA1 (BioGRID) [PMID 30349055]; HMGB1 (IntAct) [PMID 22157821]; HNRNPA0 (BioGRID) [PMID 30349055]; HNRNPA2B1 (BioGRID) [PMID 30349055]; HNRNPA3 (BioGRID) [PMID 30349055]; HNRNPC (BioGRID) [PMID 30349055]; HNRNPD (BioGRID) [PMID 30349055].
RBX1 interacts with HNRNPDL (BioGRID) [PMID 30349055]; HNRNPF (BioGRID) [PMID 30349055]; HNRNPH1 (BioGRID) [PMID 30349055, 35831314]; HNRNPK (BioGRID) [PMID 30349055]; HNRNPL (BioGRID) [PMID 30349055]; HNRNPM (BioGRID) [PMID 30349055]; HNRNPR (BioGRID) [PMID 30349055]; HNRNPU (BioGRID) [PMID 30349055]; HNRNPUL2-BSCL2 (BioGRID) [PMID 30349055]; HOXB4 (BioGRID) [PMID 21098278]; HP1BP3 (BioGRID) [PMID 30349055]; HSP90AB1 (BioGRID) [PMID 30349055]; HSPA1A (BioGRID) [PMID 12481031, 30349055, 35831314]; HSPA1B (BioGRID) [PMID 12481031, 30349055, 35831314]; HSPA1L (BioGRID) [PMID 30349055]; HSPA4 (BioGRID) [PMID 30349055]; HSPA4L (BioGRID) [PMID 30349055]; HSPA5 (BioGRID) [PMID 30349055]; HSPA7 (BioGRID) [PMID 12481031, 30349055, 35831314]; HSPA8 (BioGRID) [PMID 12481031, 30349055]; HSPA9 (BioGRID) [PMID 30349055, 35831314]; HSPB1 (IntAct/BioGRID) [PMID 25277244, 30349055, 35831314]; HSPD1 (BioGRID) [PMID 30349055]; HSPH1 (BioGRID) [PMID 30349055]; IBTK (BioGRID) [PMID 25882842].
RBX1 interacts with ILF2 (BioGRID) [PMID 30349055]; ILF3 (BioGRID) [PMID 30349055]; INAVA (IntAct/BioGRID) [PMID 29420262]; ING3 (BioGRID) [PMID 19935701]; IP6K1 (BioGRID) [PMID 25349427]; IPO4 (BioGRID) [PMID 30349055]; ITGB8 (BioGRID) [PMID 30349055]; KBTBD6 (BioGRID) [PMID 25684205, 33961781]; KBTBD7 (BioGRID) [PMID 25684205, 33961781]; KCTD10 (BioGRID) [PMID 33504946, 33961781]; KCTD17 (BioGRID) [PMID 25270598]; KCTD18 (BioGRID) [PMID 33961781]; KCTD3 (BioGRID) [PMID 33961781]; KCTD7 (BioGRID) [PMID 35921411]; KDM2B (IntAct/BioGRID) [PMID 26725323, 33692209]; KEAP1 (BioGRID) [PMID 15572695, 15983046, 16449638, 20027226, 20421418, 22558124 and 1 more]; KHDRBS1 (BioGRID) [PMID 30349055, 35831314]; KLHDC10 (BioGRID) [PMID 33961781]; KLHDC2 (BioGRID) [PMID 33504946]; KLHDC3 (BioGRID) [PMID 33504946, 33961781, 35468939]; KLHL13 (BioGRID) [PMID 33504946]; KLHL15 (BioGRID) [PMID 33504946]; KLHL18 (BioGRID) [PMID 23213400, 33961781]; KLHL24 (BioGRID) [PMID 33961781]; KLHL3 (BioGRID) [PMID 23387299, 34878901].
RBX1 interacts with KLHL41 (BioGRID) [PMID 15983046]; KLHL42 (BioGRID) [PMID 33504946, 33961781]; KLHL7 (IntAct/BioGRID) [PMID 21828050]; KLHL8 (BioGRID) [PMID 33961781]; KLHL9 (BioGRID) [PMID 33504946]; KMT5A (BioGRID) [PMID 26666832]; KNG1 (IntAct) [PMID 19037258]; KPNA2 (BioGRID) [PMID 30349055]; KPNB1 (BioGRID) [PMID 32132601]; KRT16 (BioGRID) [PMID 30349055]; KRT18 (BioGRID) [PMID 35831314]; KRT6B (BioGRID) [PMID 30349055]; KRTAP12-2 (IntAct/BioGRID) [PMID 32296183]; LMBR1L (BioGRID) [PMID 31073040]; LMNB1 (BioGRID) [PMID 30349055]; LNPK (BioGRID) [PMID 32433973]; LRCH3 (BioGRID) [PMID 33961781]; LRP1B (BioGRID) [PMID 30349055]; LRR1 (IntAct/BioGRID) [PMID 15601820, 19295130, 33504946]; LRRC14 (BioGRID) [PMID 19295130]; MACROH2A1 (BioGRID) [PMID 30349055]; MAGEC2 (BioGRID) [PMID 26540345]; MAGED1 (BioGRID) [PMID 30349055]; MAP3K20 (IntAct/BioGRID) [PMID 21900206]; MAP3K7 (IntAct/BioGRID) [PMID 21900206].
RBX1 interacts with MAP4 (BioGRID) [PMID 35831314]; MAP4K1 (BioGRID) [PMID 24362026]; MAPK8IP2 (IntAct/BioGRID) [PMID 21900206]; MAPT (IntAct) [PMID 35063084]; MAT2A (BioGRID) [PMID 35831314]; MATR3 (BioGRID) [PMID 30349055]; MBD3 (BioGRID) [PMID 34026424]; MCCC1 (BioGRID) [PMID 30349055]; MCCC2 (BioGRID) [PMID 30349055]; MCM10 (BioGRID) [PMID 22570418]; MDC1 (BioGRID) [PMID 30349055]; MED8 (IntAct/BioGRID/HPRD) [PMID 12149480]; MIB1 (BioGRID) [PMID 31462741]; MKNK2 (BioGRID) [PMID 16856496]; MLF2 (BioGRID) [PMID 32703400]; MOB3C (BioGRID) [PMID 37536630]; MOB4 (BioGRID) [PMID 35831314]; MPRIP (BioGRID) [PMID 33961781]; MTA1 (BioGRID) [PMID 34026424]; MTA2 (BioGRID) [PMID 34026424]; MTA3 (BioGRID) [PMID 34026424]; MTSS1 (BioGRID) [PMID 24318128]; MYB (BioGRID) [PMID 18765672]; MYH11 (BioGRID) [PMID 33961781]; MYH14 (BioGRID) [PMID 33961781].
RBX1 interacts with MYH9 (BioGRID) [PMID 33961781]; MYL6 (BioGRID) [PMID 30349055]; MYO5A (BioGRID) [PMID 33961781]; MYO5B (BioGRID) [PMID 33961781]; MYO5C (BioGRID) [PMID 33961781]; NAMPT (BioGRID) [PMID 30349055]; NCCRP1 (BioGRID) [PMID 33504946]; NCL (BioGRID) [PMID 30349055]; NEDD4 (BioGRID) [PMID 24657926]; NEDD8 (IntAct/DIP/BioGRID/HPRD) [PMID 10713156, 12481031, 16503656, 18805092, 24949976, 27029275 and 1 more]; NEDD8-MDP1 (BioGRID) [PMID 30349055]; NEURL2 (BioGRID/HPRD) [PMID 14960280, 35551201]; NLRP3 (BioGRID) [PMID 30653357]; NONO (BioGRID) [PMID 30349055]; NOP2 (BioGRID) [PMID 30349055]; NPM1 (BioGRID) [PMID 30349055]; NUP93 (BioGRID) [PMID 30349055]; OBSL1 (BioGRID) [PMID 31343991, 33961781]; OS9 (BioGRID) [PMID 21988832]; OSGEP (BioGRID) [PMID 35831314]; PABPC1 (BioGRID) [PMID 30349055, 35831314]; PARP1 (BioGRID) [PMID 30349055]; PBX4 (IntAct/BioGRID) [PMID 32296183]; PC (BioGRID) [PMID 30349055]; PCBP1 (BioGRID) [PMID 30349055].
RBX1 interacts with PCBP2 (BioGRID) [PMID 30349055]; PCCA (BioGRID) [PMID 30349055]; PCCB (BioGRID) [PMID 30349055]; PEX6 (BioGRID) [PMID 33961781]; PGAM5 (BioGRID) [PMID 17046835]; PHF1 (BioGRID) [PMID 29846670]; PHGDH (BioGRID) [PMID 30349055]; PLS3 (BioGRID) [PMID 35831314]; PMAIP1 (BioGRID) [PMID 32913203]; PML (BioGRID) [PMID 18809579, 21840486]; PNN (BioGRID) [PMID 30349055]; POLR2A (BioGRID) [PMID 30349055, 32355176, 35831314]; POLR2B (BioGRID) [PMID 30349055]; POTEKP (BioGRID) [PMID 30349055]; PRAME (IntAct/BioGRID) [PMID 21822215, 22912744]; PRAMEF2 (BioGRID) [PMID 34593639]; PRDX2 (BioGRID) [PMID 34384442]; PRKDC (BioGRID) [PMID 30349055]; PRKN (BioGRID) [PMID 35256949]; PRPF38A (BioGRID) [PMID 33961781]; PSMA2 (BioGRID) [PMID 19193609]; PSMA6 (BioGRID) [PMID 16759355]; PSMD13 (BioGRID) [PMID 35831314]; PSMD3 (BioGRID) [PMID 35831314]; PSMD6 (BioGRID) [PMID 35831314].
RBX1 interacts with PTBP1 (BioGRID) [PMID 30349055]; PTGS2 (BioGRID) [PMID 17429597]; PYHIN1 (BioGRID) [PMID 28077445, 30349055]; RAB40C (BioGRID) [PMID 33961781]; RAG1 (BioGRID) [PMID 22157821]; RAI14 (BioGRID) [PMID 33961781]; RALY (BioGRID) [PMID 30349055]; RAN (BioGRID) [PMID 30349055, 35831314]; RANBP2 (BioGRID) [PMID 30349055]; RAPGEF6 (BioGRID) [PMID 30349055]; RARA (BioGRID) [PMID 30349055]; RARS1 (BioGRID) [PMID 35831314]; RBMX (BioGRID) [PMID 30349055]; RBPJ (BioGRID) [PMID 36129980]; RCN1 (BioGRID) [PMID 30349055]; RCN2 (BioGRID) [PMID 30349055]; RGS11 (BioGRID) [PMID 30349055]; RHOB (BioGRID) [PMID 25540389]; RHOBTB3 (BioGRID) [PMID 24145166]; RICTOR (BioGRID) [PMID 20832730]; RIGI (BioGRID) [PMID 32513696]; RIPK4 (IntAct/BioGRID) [PMID 26972000, 29435596]; RNF113A (BioGRID) [PMID 35819319]; RNF126 (IntAct/BioGRID) [PMID 22493164]; RNF7 (BioGRID) [PMID 35831314].
RBX1 interacts with RNH1 (BioGRID) [PMID 30349055]; RNPS1 (BioGRID) [PMID 30349055]; ROCK1P1 (BioGRID) [PMID 30349055]; RPL10 (BioGRID) [PMID 30349055]; RPL10A (BioGRID) [PMID 30349055]; RPL11 (BioGRID) [PMID 30349055]; RPL12 (BioGRID) [PMID 30349055]; RPL13 (BioGRID) [PMID 30349055]; RPL13A (BioGRID) [PMID 30349055]; RPL15 (BioGRID) [PMID 30349055]; RPL17 (BioGRID) [PMID 30349055]; RPL18 (BioGRID) [PMID 30349055]; RPL19 (BioGRID) [PMID 30349055]; RPL21 (BioGRID) [PMID 30349055]; RPL22 (BioGRID) [PMID 30349055]; RPL23A (BioGRID) [PMID 30349055]; RPL24 (BioGRID) [PMID 30349055]; RPL27A (BioGRID) [PMID 30349055]; RPL28 (BioGRID) [PMID 30349055]; RPL29 (BioGRID) [PMID 30349055]; RPL3 (BioGRID) [PMID 30349055]; RPL30 (BioGRID) [PMID 30349055]; RPL32 (BioGRID) [PMID 30349055]; RPL36 (BioGRID) [PMID 30349055]; RPL4 (BioGRID) [PMID 30349055].